Relations of Homo sapiens MRPS18B in curated interaction databases, through Pathway Commons

MRPS18B interacts with ABT1 (BioGRID) [PMID 33961781]; ACAD9 (BioGRID) [PMID 32877691]; ALYREF (IntAct/BioGRID) [PMID 30833792]; ATAD3A (IntAct) [PMID 22453275]; ATF1 (BioGRID) [PMID 22939629]; AUH (BioGRID) [PMID 32877691]; AURKAIP1 (IntAct/BioGRID) [PMID 28514442, 29568061, 32737313, 33961781]; BAP1 (BioGRID) [PMID 35446349]; BET1 (IntAct/BioGRID) [PMID 29568061]; BHLHA15 (BioGRID) [PMID 33961781]; BMP10 (IntAct/BioGRID) [PMID 32296183]; BYSL (BioGRID) [PMID 35271311]; C1QBP (BioGRID) [PMID 32877691]; C8orf82 (BioGRID) [PMID 32877691]; CAND1 (IntAct/BioGRID) [PMID 21145461]; CBX6 (BioGRID) [PMID 33961781]; CCDC90B (BioGRID) [PMID 32877691]; CD81 (IntAct/BioGRID) [PMID 32296183]; CELF1 (BioGRID) [PMID 29395067]; CEP250 (BioGRID) [PMID 23443559]; CGAS (BioGRID) [PMID 30471916]; CHCHD1 (IntAct/BioGRID) [PMID 32737313, 32877691]; CLEC1A (IntAct/BioGRID) [PMID 32296183]; CLK3 (IntAct/BioGRID) [PMID 32707033]; COX15 (BioGRID) [PMID 32877691].
MRPS18B interacts with COX4I1 (BioGRID) [PMID 34079125]; CRYZ (BioGRID) [PMID 32877691]; CS (BioGRID) [PMID 32877691, 34079125]; CUL3 (IntAct/BioGRID) [PMID 21145461]; CUL7 (BioGRID) [PMID 31343991]; DAP3 (IntAct/BioGRID) [PMID 26344197, 32737313, 33961781]; DDRGK1 (BioGRID) [PMID 32807901]; DDX28 (BioGRID) [PMID 32877691]; DDX55 (BioGRID) [PMID 33961781]; DEPDC1B (IntAct/BioGRID) [PMID 32203420]; DHX15 (IntAct) [PMID 29021621]; DHX30 (BioGRID) [PMID 32877691]; DLD (IntAct/BioGRID) [PMID 29128334]; DNAJA3 (BioGRID) [PMID 33957083]; DNAJC15 (BioGRID) [PMID 33957083]; DNAJC19 (BioGRID) [PMID 33957083]; DNAJC21 (BioGRID) [PMID 33957083, 33961781]; DNAJC28 (BioGRID) [PMID 33957083]; DNAJC30 (BioGRID) [PMID 33957083]; DNAJC4 (BioGRID) [PMID 33957083]; DUSP14 (BioGRID) [PMID 28675297]; E4F1 (BioGRID) [PMID 33961781]; EFTUD2 (BioGRID) [PMID 28515276]; ELAVL1 (BioGRID) [PMID 29395067]; ENG (IntAct/BioGRID) [PMID 31540324].
MRPS18B interacts with EPHA10 (IntAct/BioGRID) [PMID 35384245]; EPHA8 (IntAct/BioGRID) [PMID 35384245]; ERAL1 (BioGRID) [PMID 33961781]; ERBB3 (IntAct/BioGRID) [PMID 24189400, 35384245]; ERCC6 (BioGRID) [PMID 31722399]; ESR1 (IntAct/BioGRID) [PMID 31527615]; EWSR1 (IntAct/BioGRID/HPRD) [PMID 16189514, 22939629]; EXD2 (BioGRID) [PMID 32877691]; EXOSC6 (BioGRID) [PMID 15231747]; FAM120A (BioGRID) [PMID 33961781]; FASTKD2 (BioGRID) [PMID 32877691]; FASTKD3 (BioGRID) [PMID 32877691]; FASTKD5 (BioGRID) [PMID 32877691]; FBL (IntAct/BioGRID) [PMID 29568061]; FGF13 (BioGRID) [PMID 33961781]; FGFR3 (IntAct/BioGRID) [PMID 35384245]; FHIP1B (IntAct) [PMID 34882091]; FLT4 (IntAct/BioGRID) [PMID 35384245]; FUS (BioGRID) [PMID 22939629]; FZR1 (BioGRID) [PMID 33306668]; GADD45GIP1 (IntAct) [PMID 32737313]; GAPDHS (BioGRID) [PMID 33961781]; GATD3 (BioGRID) [PMID 32877691]; GFM1 (IntAct/BioGRID) [PMID 32737313, 32877691]; GFM2 (BioGRID) [PMID 32877691].
MRPS18B interacts with GLI4 (BioGRID) [PMID 33961781]; GRSF1 (BioGRID) [PMID 29395067, 32877691]; H1-7 (BioGRID) [PMID 33961781]; H2AC11 (BioGRID) [PMID 33961781]; H2AC13 (BioGRID) [PMID 33961781]; H2AC15 (BioGRID) [PMID 33961781]; H2AC16 (BioGRID) [PMID 33961781]; H2AC17 (BioGRID) [PMID 33961781]; H2BC5 (IntAct/BioGRID) [PMID 30021884]; HDLBP (BioGRID) [PMID 36244648]; HEXIM1 (BioGRID) [PMID 29845934]; HINT2 (BioGRID) [PMID 32877691]; HMGB1 (IntAct/BioGRID) [PMID 29721183]; HNF1A (BIND) [PMID 14988562]; HNF4A (BIND) [PMID 14988562]; HNRNPA1 (BioGRID) [PMID 25324306]; HNRNPAB (BioGRID) [PMID 22939629]; HNRNPU (BioGRID) [PMID 33961781]; HSCB (BioGRID) [PMID 33957083]; HSPA1A (BioGRID) [PMID 32687490]; HSPA1B (BioGRID) [PMID 32687490]; HSPA7 (BioGRID) [PMID 32687490]; HSPD1 (IntAct/BioGRID) [PMID 29568061]; IGF2BP1 (BioGRID) [PMID 29395067]; IGF2BP2 (BioGRID) [PMID 29395067].
MRPS18B interacts with IGF2BP3 (BioGRID) [PMID 33961781]; IGFBP5 (IntAct/BioGRID) [PMID 32296183]; ITFG1 (BioGRID) [PMID 25437307]; JUN (IntAct) [PMID 25609649]; KARS1 (BioGRID) [PMID 22939629]; KIF20A (BioGRID) [PMID 31586073]; KLF12 (IntAct/BioGRID) [PMID 35140242]; KLF15 (IntAct/BioGRID) [PMID 35140242]; KLF16 (IntAct/BioGRID) [PMID 35140242]; KLF4 (IntAct/BioGRID) [PMID 35140242]; KLF5 (IntAct/BioGRID) [PMID 35140242]; KLF8 (IntAct/BioGRID) [PMID 35140242]; L1TD1 (IntAct) [PMID 25702638]; LARP7 (BioGRID) [PMID 29845934]; LAT (IntAct/BioGRID) [PMID 32296183]; LIN28A (BioGRID) [PMID 33961781]; LONP1 (BioGRID) [PMID 32877691]; LRP10 (IntAct/BioGRID) [PMID 32296183]; LRPPRC (BioGRID) [PMID 32877691]; LRRK2 (IntAct) [PMID 31046837]; MAFB (BioGRID) [PMID 31822558]; MAP4K3 (BioGRID) [PMID 32640226]; MAST1 (IntAct/BioGRID) [PMID 32707033]; MCAT (BioGRID) [PMID 33961781]; MCU (BioGRID) [PMID 32877691].
MRPS18B interacts with MCUB (BioGRID) [PMID 32877691]; MCUR1 (BioGRID) [PMID 32877691]; MDH2 (BioGRID) [PMID 32877691]; MEPCE (BioGRID) [PMID 29845934]; METTL15 (BioGRID) [PMID 32877691]; METTL17 (BioGRID) [PMID 32877691, 33961781]; MGST3 (IntAct) [PMID 29568061]; MIP (IntAct/BioGRID) [PMID 32296183]; MOV10 (BioGRID) [PMID 22658674]; MRM1 (BioGRID) [PMID 29568061]; MRPL10 (IntAct/DIP) [PMID 22003127, 32737313]; MRPL11 (IntAct/BioGRID) [PMID 32737313, 32877691]; MRPL12 (IntAct/DIP) [PMID 22003127, 32737313]; MRPL13 (IntAct) [PMID 32737313]; MRPL14 (IntAct) [PMID 32737313]; MRPL15 (IntAct) [PMID 32737313]; MRPL16 (IntAct) [PMID 32737313]; MRPL17 (IntAct) [PMID 32737313]; MRPL19 (IntAct) [PMID 32737313]; MRPL2 (IntAct) [PMID 32737313]; MRPL20 (IntAct) [PMID 32737313]; MRPL21 (IntAct) [PMID 32737313]; MRPL23 (IntAct) [PMID 32737313]; MRPL24 (IntAct) [PMID 32737313]; MRPL27 (IntAct) [PMID 32737313].
MRPS18B interacts with MRPL28 (IntAct) [PMID 32737313]; MRPL3 (IntAct) [PMID 32737313]; MRPL30 (IntAct) [PMID 32737313]; MRPL32 (IntAct) [PMID 32737313]; MRPL33 (IntAct) [PMID 32737313]; MRPL34 (IntAct) [PMID 32737313]; MRPL35 (IntAct) [PMID 32737313]; MRPL36 (IntAct) [PMID 32737313]; MRPL37 (IntAct/DIP) [PMID 22003127, 32737313]; MRPL38 (IntAct) [PMID 32737313]; MRPL39 (IntAct) [PMID 32737313]; MRPL4 (IntAct) [PMID 32737313]; MRPL40 (IntAct) [PMID 32737313]; MRPL41 (IntAct) [PMID 32737313]; MRPL42 (IntAct) [PMID 32737313]; MRPL43 (IntAct) [PMID 32737313]; MRPL44 (IntAct) [PMID 32737313]; MRPL45 (IntAct/DIP) [PMID 22003127, 32737313]; MRPL46 (IntAct) [PMID 32737313]; MRPL47 (IntAct) [PMID 32737313]; MRPL48 (IntAct) [PMID 32737313]; MRPL49 (IntAct) [PMID 32737313]; MRPL50 (IntAct) [PMID 32737313]; MRPL51 (IntAct) [PMID 32737313]; MRPL53 (IntAct) [PMID 32737313].
MRPS18B interacts with MRPL54 (IntAct) [PMID 32737313]; MRPL55 (IntAct) [PMID 32737313]; MRPL57 (IntAct) [PMID 32737313]; MRPL58 (IntAct/BioGRID) [PMID 20186120, 23892058, 32737313, 32877691]; MRPL9 (IntAct) [PMID 32737313]; MRPS10 (IntAct/DIP/BioGRID) [PMID 22003127, 32737313, 33961781]; MRPS11 (IntAct/BioGRID) [PMID 28514442, 32737313, 33961781]; MRPS12 (IntAct/BioGRID) [PMID 32737313, 32877691]; MRPS14 (IntAct/BioGRID) [PMID 32737313, 33961781]; MRPS15 (IntAct/BioGRID) [PMID 32737313, 33961781]; MRPS16 (IntAct/BioGRID) [PMID 32737313, 33961781]; MRPS17 (IntAct/BioGRID) [PMID 32737313, 33961781]; MRPS18A (IntAct) [PMID 32737313]; MRPS18C (IntAct/BioGRID) [PMID 32737313, 33961781]; MRPS2 (IntAct/BioGRID) [PMID 26344197, 32737313, 33961781, 35831314]; MRPS21 (IntAct/BioGRID) [PMID 32737313, 33961781]; MRPS22 (IntAct/BioGRID) [PMID 22939629, 26344197, 30021884, 32737313, 33961781, 35831314]; MRPS23 (IntAct/BioGRID) [PMID 32737313, 33961781]; MRPS24 (IntAct/BioGRID) [PMID 32737313, 33961781]; MRPS25 (IntAct/BioGRID) [PMID 22939629, 32737313, 33961781]; MRPS26 (IntAct/BioGRID) [PMID 20604745, 22939629, 32737313, 32877691, 33961781]; MRPS27 (IntAct/DIP/BioGRID) [PMID 22003127, 28514442, 32737313, 33961781]; MRPS28 (IntAct/BioGRID) [PMID 22939629, 32737313, 33961781]; MRPS30 (IntAct) [PMID 32737313]; MRPS31 (IntAct/BioGRID) [PMID 26186194, 28514442, 32737313, 33961781].
MRPS18B interacts with MRPS33 (IntAct/BioGRID) [PMID 32737313, 33961781]; MRPS34 (IntAct/BioGRID) [PMID 28514442, 32737313, 33961781]; MRPS35 (IntAct/BioGRID) [PMID 22939629, 26344197, 32737313, 33961781]; MRPS5 (IntAct/BioGRID) [PMID 32737313, 33961781]; MRPS6 (IntAct/BioGRID) [PMID 26344197, 32737313, 33961781]; MRPS7 (IntAct/BioGRID) [PMID 32737313, 33961781]; MRPS9 (IntAct/BioGRID) [PMID 22939629, 26344197, 32737313, 33961781]; MRRF (BioGRID) [PMID 32877691]; MTERF3 (BioGRID) [PMID 32877691]; MTFMT (BioGRID) [PMID 32877691]; MTG1 (BioGRID) [PMID 32877691]; MTG2 (BioGRID) [PMID 32877691]; MTIF2 (BioGRID) [PMID 32877691]; MTIF3 (BioGRID) [PMID 32877691]; MTNAP1 (BioGRID) [PMID 32877691]; MTRES1 (BioGRID) [PMID 32877691]; MTRF1 (BioGRID) [PMID 32877691]; MTRF1L (BioGRID) [PMID 32877691]; MTRFR (BioGRID) [PMID 32877691]; MYC (BioGRID) [PMID 35013218]; MYCN (BioGRID) [PMID 35013218]; MYH9 (BioGRID) [PMID 22939629]; MYO3B (IntAct/BioGRID) [PMID 32707033]; NBR1 (BioGRID) [PMID 33226137]; NDUFAF7 (BioGRID) [PMID 33961781].
MRPS18B interacts with NEDD1 (BioGRID) [PMID 23443559]; NEIL1 (BioGRID) [PMID 33961781]; NFKBIL1 (IntAct/BioGRID) [PMID 17353931]; NGRN (BioGRID) [PMID 32877691]; NINL (BioGRID) [PMID 26485645]; NOA1 (BioGRID) [PMID 33961781]; NPM1 (BioGRID) [PMID 35271311]; NPM3 (BioGRID) [PMID 35271311]; OTC (BioGRID) [PMID 32877691]; P3H3 (BioGRID) [PMID 33961781]; PARK7 (IntAct/BioGRID) [PMID 29128334]; PCK1 (BioGRID) [PMID 33961781]; PDHA1 (BioGRID) [PMID 34079125]; PDK1 (IntAct/BioGRID) [PMID 29568061]; PHB2 (BioGRID) [PMID 32571933]; PLEKHA4 (BioGRID) [PMID 31091453]; PMPCA (BioGRID) [PMID 32877691]; PMPCB (BioGRID) [PMID 32877691]; POLG (BioGRID) [PMID 33961781]; PPP1CC (BioGRID) [PMID 30344098]; PRKN (BioGRID) [PMID 24244333, 35256949]; PRORP (BioGRID) [PMID 33961781]; PRR3 (BioGRID) [PMID 33961781]; PSKH1 (IntAct/BioGRID) [PMID 32707033]; PSPC1 (BioGRID) [PMID 35271311].
MRPS18B interacts with PTCD1 (BioGRID) [PMID 33961781]; PTCD3 (IntAct/BioGRID) [PMID 26344197, 32737313, 33961781]; PYHIN1 (BioGRID) [PMID 28077445]; QARS1 (BioGRID) [PMID 22939629]; RAF1 (BioGRID) [PMID 36244648]; RARA (BioGRID) [PMID 35271311]; RB1 (IntAct/DIP/BioGRID) [PMID 17086389, 18391203]; RBM3 (BioGRID) [PMID 26472337]; RBM39 (BioGRID) [PMID 28302793, 35271311]; RBMS2 (BioGRID) [PMID 33961781]; RC3H1 (BioGRID) [PMID 30209976]; RC3H2 (BioGRID) [PMID 30209976]; RECQL4 (BioGRID) [PMID 29229926]; RHOG (BioGRID) [PMID 31871319]; RMND1 (BioGRID) [PMID 32877691]; RNF113A (BioGRID) [PMID 35819319]; RNF157 (BioGRID) [PMID 28655764]; RPL10 (BioGRID) [PMID 33961781]; RPL17 (BioGRID) [PMID 33961781]; RPL35 (BioGRID) [PMID 33961781]; RPS6 (IntAct/BioGRID) [PMID 29568061]; RPS6KA5 (IntAct/BioGRID) [PMID 32707033]; RPS9 (BioGRID) [PMID 33961781]; RPUSD3 (BioGRID) [PMID 32877691]; RPUSD4 (BioGRID) [PMID 32877691].
MRPS18B interacts with RUFY1 (BioGRID) [PMID 36282215]; SEC22B (IntAct/BioGRID) [PMID 32296183]; SIRT3 (BioGRID) [PMID 33961781]; SIRT4 (IntAct) [PMID 25525879]; SLC35A1 (IntAct/BioGRID) [PMID 32296183]; SLIRP (BioGRID) [PMID 32877691]; SNRNP70 (BioGRID) [PMID 29802200]; SOX15 (IntAct/BioGRID) [PMID 35140242]; SOX2 (IntAct/BioGRID) [PMID 34732716, 35140242]; SQSTM1 (BioGRID) [PMID 30581152]; SRP14 (BioGRID) [PMID 33961781]; SRPK2 (IntAct/BioGRID) [PMID 32707033]; SRPK3 (IntAct/BioGRID) [PMID 32707033]; SRSF3 (BioGRID) [PMID 33961781]; SRSF5 (BioGRID) [PMID 33961781]; SRSF7 (BioGRID) [PMID 33961781]; SSBP1 (IntAct/BioGRID) [PMID 22453275, 32877691]; STRBP (BioGRID) [PMID 33961781]; SUPV3L1 (BioGRID) [PMID 33961781]; SURF1 (BioGRID) [PMID 32877691]; SYK (IntAct/BioGRID) [PMID 32707033]; SYS1 (IntAct/BioGRID) [PMID 32296183]; TACO1 (BioGRID) [PMID 32877691]; TBRG4 (BioGRID) [PMID 32877691]; TEFM (BioGRID) [PMID 32877691].
MRPS18B interacts with TEPSIN (IntAct/BioGRID) [PMID 26496610]; TFAM (BioGRID) [PMID 32877691]; TIMM29 (BioGRID) [PMID 32877691]; TLX1 (IntAct/BioGRID) [PMID 35140242]; TLX2 (IntAct/BioGRID) [PMID 35140242]; TLX3 (IntAct/BioGRID) [PMID 35140242]; TMED8 (IntAct/BioGRID) [PMID 32296183]; TMEM120B (IntAct/BioGRID) [PMID 32296183]; TMEM128 (IntAct/BioGRID) [PMID 32296183]; TMEM70 (BioGRID) [PMID 32877691]; TNFRSF10C (IntAct/BioGRID) [PMID 32296183]; TOP3A (BioGRID) [PMID 33961781]; TP53 (BioGRID) [PMID 23443559]; TRA2A (BioGRID) [PMID 26186194, 33961781]; TRARG1 (BioGRID) [PMID 32296183]; TRIM28 (BioGRID) [PMID 29955894]; TRIM67 (BioGRID) [PMID 36215168]; TRMT10B (IntAct/BioGRID) [PMID 26186194, 28514442, 33961781]; TRMT61B (IntAct/BioGRID) [PMID 29568061]; TRUB2 (BioGRID) [PMID 32877691, 33961781]; TSFM (BioGRID) [PMID 32877691]; TUBGCP3 (BioGRID) [PMID 23443559]; TUBGCP4 (BioGRID) [PMID 23443559]; TUFM (BioGRID) [PMID 32877691]; TULP3 (BioGRID) [PMID 33187986].
MRPS18B interacts with UBC (BioGRID) [PMID 16196087]; UBR5 (BioGRID) [PMID 22939629]; VCP (BioGRID) [PMID 23443559]; VWA8 (BioGRID) [PMID 32877691]; WDR5 (IntAct/BioGRID) [PMID 26496610]; XRN2 (BioGRID) [PMID 29395067]; YBX1 (BioGRID) [PMID 33961781]; YBX2 (BioGRID) [PMID 33961781]; ZBTB2 (BioGRID) [PMID 33301849]; ZBTB48 (BioGRID) [PMID 33961781]; ZC3H3 (BioGRID) [PMID 33961781]; ZC3HAV1 (BioGRID) [PMID 29395067]; ZFPL1 (IntAct/BioGRID) [PMID 32296183]; ZNF133 (BioGRID) [PMID 33961781]; ZNF17 (BioGRID) [PMID 33961781]; ZNF263 (BioGRID) [PMID 33961781]; ZNF460 (BioGRID) [PMID 33961781]; ZNF770 (BioGRID) [PMID 33961781]; ZRANB1 (BioGRID) [PMID 35944360].
MRPS18B is in a complex with AURKAIP1 (IntAct) [PMID 14681455, 25838379, 26789594, 27023846]; CHCHD1 (IntAct) [PMID 14681455, 25838379, 26789594, 27023846]; DAP3 (IntAct/CORUM) [PMID 14681386, 14681455, 25838379, 26789594, 27023846]; KGD4 (CORUM) [PMID 14681386]; LACTB (CORUM) [PMID 14681386]; MRPL1 (CORUM) [PMID 14681386]; MRPL10 (CORUM) [PMID 14681386]; MRPL11 (CORUM) [PMID 14681386]; MRPL12 (CORUM) [PMID 14681386]; MRPL13 (CORUM) [PMID 14681386]; MRPL14 (CORUM) [PMID 14681386]; MRPL15 (CORUM) [PMID 14681386]; MRPL16 (CORUM) [PMID 14681386]; MRPL17 (CORUM) [PMID 14681386]; MRPL18 (CORUM) [PMID 14681386]; MRPL19 (CORUM) [PMID 14681386]; MRPL2 (CORUM) [PMID 14681386]; MRPL20 (CORUM) [PMID 14681386]; MRPL21 (CORUM) [PMID 14681386]; MRPL22 (CORUM) [PMID 14681386]; MRPL23 (CORUM) [PMID 14681386]; MRPL24 (CORUM) [PMID 14681386]; MRPL27 (CORUM) [PMID 14681386]; MRPL28 (CORUM) [PMID 14681386]; MRPL3 (CORUM) [PMID 14681386].
MRPS18B is in a complex with MRPL30 (CORUM) [PMID 14681386]; MRPL32 (CORUM) [PMID 14681386]; MRPL33 (CORUM) [PMID 14681386]; MRPL34 (CORUM) [PMID 14681386]; MRPL35 (CORUM) [PMID 14681386]; MRPL36 (CORUM) [PMID 14681386]; MRPL37 (CORUM) [PMID 14681386]; MRPL38 (CORUM) [PMID 14681386]; MRPL39 (CORUM) [PMID 14681386]; MRPL4 (CORUM) [PMID 14681386]; MRPL40 (CORUM) [PMID 14681386]; MRPL41 (CORUM) [PMID 14681386]; MRPL42 (CORUM) [PMID 14681386]; MRPL43 (CORUM) [PMID 14681386]; MRPL44 (CORUM) [PMID 14681386]; MRPL45 (CORUM) [PMID 14681386]; MRPL46 (CORUM) [PMID 14681386]; MRPL47 (CORUM) [PMID 14681386]; MRPL48 (CORUM) [PMID 14681386]; MRPL49 (CORUM) [PMID 14681386]; MRPL50 (CORUM) [PMID 14681386]; MRPL51 (CORUM) [PMID 14681386]; MRPL52 (CORUM) [PMID 14681386]; MRPL53 (CORUM) [PMID 14681386]; MRPL54 (CORUM) [PMID 14681386].
MRPS18B is in a complex with MRPL55 (CORUM) [PMID 14681386]; MRPL9 (CORUM) [PMID 14681386]; MRPS10 (IntAct/CORUM) [PMID 14681386, 14681455, 25838379, 26789594, 27023846]; MRPS11 (IntAct/CORUM) [PMID 14681386, 14681455, 25838379, 26789594, 27023846]; MRPS12 (IntAct/CORUM) [PMID 14681386, 14681455, 25838379, 26789594, 27023846]; MRPS14 (IntAct/CORUM) [PMID 14681386, 14681455, 25838379, 26789594, 27023846]; MRPS15 (IntAct/CORUM) [PMID 14681386, 14681455, 25838379, 26789594, 27023846]; MRPS16 (IntAct/CORUM) [PMID 14681386, 14681455, 25838379, 26789594, 27023846]; MRPS17 (IntAct/CORUM) [PMID 14681386, 14681455, 25838379, 26789594, 27023846]; MRPS18A (CORUM) [PMID 14681386]; MRPS18C (IntAct/CORUM) [PMID 14681386, 14681455, 25838379, 26789594, 27023846]; MRPS2 (IntAct/CORUM) [PMID 14681386, 14681455, 25838379, 26789594, 27023846]; MRPS21 (IntAct/CORUM) [PMID 14681386, 14681455, 25838379, 26789594, 27023846]; MRPS22 (IntAct/CORUM) [PMID 14681386, 14681455, 25838379, 26789594, 27023846]; MRPS23 (IntAct/CORUM) [PMID 14681386, 14681455, 25838379, 26789594, 27023846]; MRPS24 (IntAct/CORUM) [PMID 14681386, 14681455, 25838379, 26789594, 27023846]; MRPS25 (IntAct/CORUM) [PMID 14681386, 14681455, 25838379, 26789594, 27023846]; MRPS26 (IntAct/CORUM) [PMID 14681386, 14681455, 25838379, 26789594, 27023846]; MRPS27 (IntAct/CORUM) [PMID 14681386, 14681455, 25838379, 26789594, 27023846]; MRPS28 (IntAct/CORUM) [PMID 14681386, 14681455, 25838379, 26789594, 27023846]; MRPS30 (CORUM) [PMID 14681386]; MRPS31 (IntAct/CORUM) [PMID 14681386, 14681455, 25838379, 26789594, 27023846]; MRPS33 (IntAct/CORUM) [PMID 14681386, 14681455, 25838379, 26789594, 27023846]; MRPS34 (IntAct/CORUM) [PMID 14681386, 14681455, 25838379, 26789594, 27023846]; MRPS35 (IntAct/CORUM) [PMID 14681386, 14681455, 25838379, 26789594, 27023846].
MRPS18B is in a complex with MRPS5 (IntAct/CORUM) [PMID 14681386, 14681455, 25838379, 26789594, 27023846]; MRPS6 (IntAct/CORUM) [PMID 14681386, 14681455, 25838379, 26789594, 27023846]; MRPS7 (IntAct/CORUM) [PMID 14681386, 14681455, 25838379, 26789594, 27023846]; MRPS9 (IntAct/CORUM) [PMID 14681386, 14681455, 25838379, 26789594, 27023846]; PTCD3 (IntAct) [PMID 14681455, 25838379, 26789594, 27023846].